Disease: polycystic liver disease 2
Species: Rattus norvegicus
Database: Alliance of Genome Resources disease annotations
Description: A liver disease characterized by the presence of multiple liver cysts resulting from structural changes in the biliary tree during development that has material basis in heterozygous mutation in the SEC63 gene on chromosome 6q21.
Identifier: DOID:0060975
Synonyms: PCLD2; polycystic liver disease 2 with or without kidney cysts; SEC63-RELATED CONDITION
Parent terms: is a polycystic liver disease
Evidence codes: IEA electronic annotation

Associated genes (1):
- Sec63 (SEC63 protein translocation regulator): implicated via orthology, IEA based on SEC63 (Hsa)
